Bone Marrow-cd24 Neutrophil
Homo sapiens, Enrichr library Tabula Sapiens

Set type: marker genes of a cell type
Resource: https://tabula-sapiens-portal.ds.czbiohub.org/

Genes (100):
PADI4, MT-CO1, S100A8, BASP1, FCN1, PGLYRP1, IRAK3, MT-CO2, NFKBIA, MT-CO3, S100A6, FPR1, DDX5, ALOX5AP, S100A9, DEFA3, LTF, SYNE2, ANXA1, S100A12, ARPC5, IQGAP1, FTL, TPM3, GCA,
ACTR2, MNDA, HLA-A, MT-ND2, S100P, ACTR3, OAZ1, LYZ, CEACAM8, EMB, LCN2, SERPINB1, LSP1, HNRNPA2B1, ARPC2, MMP8, FYB1, SRGN, EIF1, NAMPT, IER2, IFITM2, MT-ND4, MYL12A, CSF3R,
CD177, LBR, CD24, SYNE1, RETN, CSGALNACT2, PLBD1, ABHD5, MMP9, GAPDH, MT-ND3, OLFM4, ATP5F1E, MYL6, CALM1, PFN1, B2M, CYBB, S100A4, HMGB2, MT-ND1, S100A11, KLF6, ACTG1, PYGL,
TPT1, MYH9, CRISP3, TSPO, CKAP4, CTSS, TMSB4X, RPL39, MCL1, FOS, ARHGDIB, MT-CYB, HLA-B, H3-3A, STOM, SLC2A3, YWHAZ, CYBA, VIM, NFKBIZ, HLA-E, PTPRC, MT-ATP6, IL1R2, MEGF9
